semaphorin receptor activity (GO:0017154)
Danio rerio, FishEnrichr library GO Molecular Function 2018

Set type: genes annotated to a Gene Ontology molecular function

Genes (13):
plxna2, plxna3, plxnc1, plxna1b, plxnb1a, plxnb2b, plxnb3, plxnb1b, plxna4, si:ch211-127b11, plxnb2a.1, plxna1a, si:dkey-183c2
